# ventral posterior lateral thalamic nucleus

Organism: Mus musculus
Source: Alliance of Genome Resources curated wild-type expression
Aspect: anatomical structure

Genes expressed here (33):
- Adam11 (a disintegrin and metallopeptidase domain 11): (TS28, RNA in situ) PMID:12088751
- Adcy1 (adenylate cyclase 1): (TS28, RNA in situ) PMID:15844169
- Adcy8 (adenylate cyclase 8): (TS28, RNA in situ) PMID:15844169
- Calb1 (calbindin 1): (TS28, immunohistochemistry) PMID:26183901
- Cntn2 (contactin 2): (TS28, immunohistochemistry) PMID:8089271
- Cntn6 (contactin 6): (TS28, RNA in situ) PMID:10717476; (TS27, RNA in situ) PMID:10717476
- Epha4 (Eph receptor A4): (TS27, knock-in reporter) PMID:24036135; (TS27, RNA in situ) PMID:12895420; 1 more
- Epha7 (Eph receptor A7): (TS27, immunohistochemistry) PMID:10640695
- Fam124b (family with sequence similarity 124, member B): (TS28, immunohistochemistry) PMID:23285124
- Fstl1 (follistatin-like 1): (TS28, RNA in situ) PMID:19595790
- Hapln4 (hyaluronan and proteoglycan link protein 4): (TS28, immunohistochemistry) PMID:14550776
- Htr1a (5-hydroxytryptamine (serotonin) receptor 1A): (TS22, RNA in situ) PMID:16824687; (TS27, RNA in situ) PMID:16824687; 1 more
- Htr1b (5-hydroxytryptamine (serotonin) receptor 1B): (TS27, RNA in situ) PMID:16824687; (TS24, RNA in situ) PMID:16824687; 1 more
- Htr1d (5-hydroxytryptamine (serotonin) receptor 1D): (TS24, RNA in situ) PMID:16824687; (TS22, RNA in situ) PMID:16824687; 1 more
- Htr1f (5-hydroxytryptamine (serotonin) receptor 1F): (TS27, RNA in situ) PMID:16824687; (TS22, RNA in situ) PMID:16824687
- Lsamp (limbic system-associated membrane protein): (TS28, RNA in situ) PMID:24633737; (TS28, RNA in situ) PMID:34599206; 1 more
- Mir137 (microRNA 137): (TS27, RNA in situ) PMID:30578296
- Negr1 (neuronal growth regulator 1): (TS28, RNA in situ) PMID:34599206
- Nexmif (neurite extension and migration factor): (TS28, immunohistochemistry) PMID:22531377
- Ntm (neurotrimin): (TS28, RNA in situ) PMID:34599206
- Prkcd (protein kinase C, delta): (TS28, RNA in situ) PMID:1477958
- Prmt8 (protein arginine N-methyltransferase 8): (TS28, immunohistochemistry) PMID:19576965; (TS28, RNA in situ) PMID:17512914
- Pvalb (parvalbumin): (TS28, immunohistochemistry) PMID:26183901
- Rack1 (receptor for activated C kinase 1): (TS26, RNA in situ) PMID:16414032
- Rora (RAR-related orphan receptor alpha): (TS28, immunohistochemistry) PMID:14966198; (TS28, RNA in situ) PMID:9220474; 1 more
- Rorb (RAR-related orphan receptor beta): (TS28, RNA in situ) PMID:14966198
- Slc17a6 (solute carrier family 17 (sodium-dependent inorganic phosphate cotransporter), member 6): (TS28, immunohistochemistry) PMID:29099309
- Slc18a2 (solute carrier family 18 (vesicular monoamine), member 2): (TS25, RNA in situ) PMID:11060242
- Slc29a4 (solute carrier family 29 (nucleoside transporters), member 4): (TS28, immunohistochemistry) PMID:17408864
- Slitrk6 (SLIT and NTRK-like family, member 6): (TS25, RNA in situ) PMID:14643680
- Sorcs3 (sortilin-related VPS10 domain containing receptor 3): (TS24, RNA in situ) PMID:24715575; (TS22, RNA in situ) PMID:24715575; 1 more
- Srgap1 (SLIT-ROBO Rho GTPase activating protein 1): (TS28, RNA in situ) PMID:19137586
- Srgap3 (SLIT-ROBO Rho GTPase activating protein 3): (TS28, RNA in situ) PMID:19137586

Identifier: EMAPA:35910
Parent terms: is a thalamic nucleus; part of ventral posterior thalamic group
